Organism: Homo sapiens
Source: Enrichr library Orphanet Augmented 2021
Set type: genes associated with a disease
Resource: http://www.orphadata.org/

Genes (101):
- SCLT1 (sodium channel and clathrin linker 1)
- PHIP (PHIP subunit of CUL4-Ring ligase complex)
- ZNF766 (zinc finger protein 766)
- SPINK9 (serine peptidase inhibitor Kazal type 9)
- FAM133B (family with sequence similarity 133 member B)
- RO60 (Ro60, Y RNA binding protein)
- HDIP1 (HDAC and MIER1 interacting protein 1)
- TBC1D31 (TBC1 domain family member 31)
- ARID4B (AT-rich interaction domain 4B)
- KPNA5 (karyopherin subunit alpha 5)
- MCPH1 (microcephalin 1)
- ZNF675 (zinc finger protein 675)
- SHPRH (SNF2 histone linker PHD RING helicase)
- ATAD5 (ATPase family AAA domain containing 5)
- ZNF490 (zinc finger protein 490)
- ZNF66 (zinc finger protein 66)
- MPHOSPH9 (M-phase phosphoprotein 9)
- MTO1 (mitochondrial tRNA translation optimization 1)
- THUMPD1 (THUMP domain 1 NAT10 acetyltransferase adaptor)
- BDP1 (BDP1 general transcription factor IIIB subunit)
- LRRC69 (leucine rich repeat containing 69)
- RC3H1 (ring finger and CCCH-type domains 1)
- USP37 (ubiquitin specific peptidase 37)
- CEP295 (centrosomal protein 295)
- HELB (DNA helicase B)
- NPAT (nuclear protein, coactivator of histone transcription)
- ABHD18 (abhydrolase domain containing 18)
- ZNF124 (zinc finger protein 124)
- TRNT1 (tRNA nucleotidyl transferase 1)
- ATAD2B (ATPase family AAA domain containing 2B)
- INTS6 (integrator complex subunit 6)
- MMS22L (MMS22 like, DNA repair protein)
- ZNF891 (zinc finger protein 891)
- DLEU1 (deleted in lymphocytic leukemia 1)
- DNTTIP2 (deoxynucleotidyltransferase terminal interacting protein 2)
- RSRC1 (arginine and serine rich coiled-coil 1)
- DR1 (down-regulator of transcription 1)
- OLA1P3 (OLA1 pseudogene 3)
- ZNF611 (zinc finger protein 611)
- ZNF850 (zinc finger protein 850)
- ZNF26 (zinc finger protein 26)
- METTL8 (methyltransferase 8, tRNA N3-cytidine)
- AGO3 (argonaute RISC catalytic component 3)
- MTPAP (mitochondrial poly(A) polymerase)
- CTCFL (CCCTC-binding factor like)
- ZNF100 (zinc finger protein 100)
- ZNF431 (zinc finger protein 431)
- ZBTB35 (zinc finger and BTB domain containing 35)
- ABRAXAS1 (abraxas 1, BRCA1 A complex subunit)
- ESCO1 (establishment of sister chromatid cohesion N-acetyltransferase 1)
- SBNO1 (strawberry notch homolog 1)
- USP8 (ubiquitin specific peptidase 8)
- CCDC18 (coiled-coil domain containing 18)
- TLK1 (tousled like kinase 1)
- MIS18BP1 (MIS18 binding protein 1)
- KIAA1328 (KIAA1328)
- BARD1 (BRCA1 associated RING domain 1)
- ZNF714 (zinc finger protein 714)
- PGM5P2 (phosphoglucomutase 5 pseudogene 2)
- ZNF121 (zinc finger protein 121)
- KIAA0586 (KIAA0586)
- RAD54L2 (RAD54 like 2)
- GDAP2 (ganglioside induced differentiation associated protein 2)
- RPAP2 (RNA polymerase II associated protein 2)
- TNRC6B (trinucleotide repeat containing adaptor 6B)
- NEMF (nuclear export mediator factor)
- KAT7 (lysine acetyltransferase 7)
- CENPC (centromere protein C)
- SRFBP1 (serum response factor binding protein 1)
- CDKAL1 (CDKAL1 threonylcarbamoyladenosine tRNA methylthiotransferase)
- SENP5 (SUMO specific peptidase 5)
- ZNF451 (zinc finger protein 451)
- RSBN1L (round spermatid basic protein 1 like)
- NOL9 (nucleolar protein 9)
- PPP1R12A (protein phosphatase 1 regulatory subunit 12A)
- ZNF557 (zinc finger protein 557)
- KIN (Kin17 DNA and RNA binding protein)
- PUS7L (pseudouridine synthase 7 like)
- HNRNPA1P54 (heterogeneous nuclear ribonucleoprotein A1 pseudogene 54)
- MAB21L3 (mab-21 like 3)
- CEP152 (centrosomal protein 152)
- ZC3H8 (zinc finger CCCH-type containing 8)
- LIN54 (lin-54 DREAM MuvB core complex component)
- GDPGP1 (GDP-D-glucose phosphorylase 1)
- MIER1 (MIER1 transcriptional regulator)
- AFG2A (AAA ATPase AFG2A)
- CWF19L2 (CWF19 like cell cycle control factor 2)
- ZNF765 (zinc finger protein 765)
- REXO1L1P (REXO1 like 1, pseudogene)
- H2BC15 (H2B clustered histone 15)
- HAUS3 (HAUS augmin like complex subunit 3)
- RNF168 (ring finger protein 168)
- ZNF430 (zinc finger protein 430)
- CEP135 (centrosomal protein 135)
- NOPCHAP1 (NOP protein chaperone 1)
- PARD6B (par-6 family cell polarity regulator beta)
- H4C3 (H4 clustered histone 3)
- NANOG (Nanog homeobox)
- N4BP2 (NEDD4 binding protein 2)
- DCP2 (decapping mRNA 2)
- PLEKHA3 (pleckstrin homology domain containing A3)

Gene list: RIDDLE syndrome ORPHA:420741
